# sinus venosus

Organism: Mus musculus
Source: Alliance of Genome Resources curated wild-type expression
Aspect: anatomical structure

Genes expressed here (76):
- 5430431A17Rik (RIKEN cDNA 5430431A17 gene): (TS13, RNA in situ) PMID:36877136
- Acta2 (actin alpha 2, smooth muscle, aorta): (TS15, immunohistochemistry) PMID:25336743; (TS14, immunohistochemistry) PMID:25336743; 1 more
- Alcam (activated leukocyte cell adhesion molecule): (TS13, immunohistochemistry) PMID:17409743
- Aldh1a2 (aldehyde dehydrogenase family 1, subfamily A2): (TS13, immunohistochemistry) PMID:10331979
- Arid3b (AT-rich interaction domain 3B): (TS15, RNA in situ) PMID:25336743; (TS14, RNA in situ) PMID:25336743
- Armh4 (armadillo-like helical domain containing 4): (TS12, RNA in situ) PMID:31655130; (TS14, RNA in situ) PMID:31655130
- Asb2 (ankyrin repeat and SOCS box-containing 2): (TS15, RNA in situ) PMID:34845242
- Asxl2 (ASXL transcriptional regulator 2): (TS15, RNA in situ) PMID:24860998
- Atp2a2 (ATPase, Ca++ transporting, cardiac muscle, slow twitch 2): (TS19, immunohistochemistry) PMID:12629673
- Bmp2 (bone morphogenetic protein 2): (TS13, RNA in situ) PMID:19393343; (TS12, RNA in situ) PMID:19393343
- Bmp4 (bone morphogenetic protein 4): (TS14, RNA in situ) PMID:19393343; (TS13, RNA in situ) PMID:19393343; 1 more
- Bmp7 (bone morphogenetic protein 7): (TS12, RNA in situ) PMID:19393343
- Bmpr2 (bone morphogenetic protein receptor type 2): (TS15, RNA in situ) PMID:19393343
- Ccbe1 (collagen and calcium binding EGF domains 1): (TS19, knock-in reporter) PMID:30204931; (TS13, RNA in situ) PMID:22252499; 3 more
- Cd248 (CD248 antigen, endosialin): (TS15, knock-in reporter) PMID:21402174
- Cd34 (CD34 antigen): (TS14, RNA in situ) PMID:9310481
- Cdh1 (cadherin 1): (TS15, immunohistochemistry) PMID:18265012
- Cdh5 (cadherin 5): (TS15, immunohistochemistry) PMID:21932312
- Cracd (capping protein inhibiting regulator of actin): (TS20, RNA in situ) PMID:31234534; (TS15, RNA in situ) PMID:31234534; 1 more
- Csrp2 (cysteine and glycine-rich protein 2): (TS14, RNA in situ) PMID:9815145
- Cyp26a1 (cytochrome P450, family 26, subfamily a, polypeptide 1): (TS13, RNA in situ) PMID:11520679
- Dkk3 (dickkopf WNT signaling pathway inhibitor 3): (TS17, RNA in situ) PMID:10495270
- Dpf3 (double PHD fingers 3): (TS15, RNA in situ) PMID:18765789
- Ephb2 (Eph receptor B2): (TS13, immunohistochemistry) PMID:8134103
- Erg (ETS transcription factor): (TS14, immunohistochemistry) PMID:21932312; (TS15, immunohistochemistry) PMID:21932312
- Flrt3 (fibronectin leucine rich transmembrane protein 3): (TS15, knock-in reporter) PMID:18448090
- Fn1 (fibronectin 1): (TS15, immunohistochemistry) PMID:8937746
- Fzd8 (frizzled class receptor 8): (TS17, RNA in situ) PMID:10559494
- Gata4 (GATA binding protein 4): (TS15, RNA in situ) PMID:12761855; (TS13, RNA in situ) PMID:8045339; 2 more
- Hand1 (heart and neural crest derivatives expressed 1): (TS12, knock-in reporter) PMID:11784028
- Hand2 (heart and neural crest derivatives expressed 2): (TS15, RNA in situ) PMID:8533092; (TS17, RNA in situ) PMID:8533092
- Hcn4 (hyperpolarization-activated, cyclic nucleotide-gated K+ 4): (TS14, RNA in situ) PMID:25428115; (TS20, immunohistochemistry) PMID:19097191; 4 more
- Hey1 (hairy/enhancer-of-split related with YRPW motif 1): (TS13, RNA in situ) PMID:10588864; (TS12, RNA in situ) PMID:10588864
- Hic2 (hypermethylated in cancer 2): (TS13, knock-in reporter) PMID:24748541; (TS12, knock-in reporter) PMID:24748541
- Isl1 (ISL1 transcription factor, LIM/homeodomain): (TS17, knock-in reporter) PMID:23906961; (TS15, knock-in reporter) PMID:23906961; 2 more
- Itga6 (integrin alpha 6): (TS13, RNA in situ) PMID:8573717; (TS13, immunohistochemistry) PMID:8573717
- Kdr (kinase insert domain protein receptor): (TS13, knock-in reporter) PMID:16829511; (TS15, immunohistochemistry) PMID:21932312
- Lbh (limb-bud and heart): (TS15, RNA in situ) PMID:15958514; (TS15, RNA in situ) PMID:11336496; 2 more
- Mapk1 (mitogen-activated protein kinase 1): (TS13, immunohistochemistry) PMID:12925581
- Mapk3 (mitogen-activated protein kinase 3): (TS13, immunohistochemistry) PMID:12925581
- Mef2c (myocyte enhancer factor 2C): (TS12, RNA in situ) PMID:8026334
- Meox2 (mesenchyme homeobox 2): (TS16, immunohistochemistry) PMID:9118475
- Myl1 (myosin, light polypeptide 1): (TS13, RNA in situ) PMID:9689582
- Myl7 (myosin, light polypeptide 7, regulatory): (TS20, immunohistochemistry) PMID:19097191
- Nav2 (neuron navigator 2): (TS13, RNA in situ) PMID:15158073
- Nfatc1 (nuclear factor of activated T cells, cytoplasmic, calcineurin dependent 1): (TS12, immunohistochemistry) PMID:9515964
- Nkx2-6 (NK2 homeobox 6): (TS13, RNA in situ) PMID:9545560
- Nsun3 (NOL1/NOP2/Sun domain family member 3): (TS13, RNA in situ) PMID:23816522
- Nsun4 (NOL1/NOP2/Sun domain family, member 4): (TS13, RNA in situ) PMID:23816522
- Nsun5 (NOL1/NOP2/Sun domain family, member 5): (TS13, RNA in situ) PMID:23816522
- Nsun6 (NOL1/NOP2/Sun domain family member 6): (TS13, RNA in situ) PMID:23816522
- Nsun7 (NOL1/NOP2/Sun domain family, member 7): (TS13, RNA in situ) PMID:23816522
- Pdpn (podoplanin): (TS20, immunohistochemistry) PMID:19097191
- Pecam1 (platelet/endothelial cell adhesion molecule 1): (TS19, immunohistochemistry) PMID:31112709; (TS13, immunohistochemistry) PMID:10207135; 2 more
- Pitx2 (paired-like homeodomain transcription factor 2): (TS15, RNA in situ) PMID:12642485
- Popdc1 (popeye domain cAMP effector 1): (TS15, RNA in situ) PMID:10882522
- Prnp (prion protein): (TS15, immunohistochemistry) PMID:21858045
- Rarb (retinoic acid receptor, beta): (TS13, RNA in situ) PMID:1849812
- Rbpms (RNA binding protein gene with multiple splicing): (TS15, RNA in situ) PMID:10096065
- Rdh10 (retinol dehydrogenase 10 (all-trans)): (TS12, RNA in situ) PMID:17849458
- Sfrp1 (secreted frizzled-related protein 1): (TS15, immunohistochemistry) PMID:10640709; (TS15, RNA in situ) PMID:10640709
- Shox2 (SHOX homeobox 2): (TS13, RNA in situ) PMID:19166829; (TS14, RNA in situ) PMID:9466998; 5 more
- Sik1 (salt inducible kinase 1): (TS12, RNA in situ) PMID:7893599; (TS13, RNA in situ) PMID:7893599
- Slc8a1 (solute carrier family 8 (sodium/calcium exchanger), member 1): (TS12, immunohistochemistry) PMID:11458386; (TS15, immunohistochemistry) PMID:11458386; 1 more
- Smyd1 (SET and MYND domain containing 1): (TS15, RNA in situ) PMID:25336743
- Tbx18 (T-box18): (TS20, knock-in reporter) PMID:22984617; (TS19, knock-in reporter) PMID:22984617; 2 more
- Tbx4 (T-box 4): (TS20, RNA in situ) PMID:8853987
- Tbx5 (T-box 5): (TS14, RNA in situ) PMID:25428115; (TS17, RNA in situ) PMID:10864469; 8 more
- Tek (TEK receptor tyrosine kinase): (TS20, RNA in situ) PMID:1630810
- Tgfb2 (transforming growth factor, beta 2): (TS12, RNA in situ) PMID:7687212
- Tll1 (tolloid-like): (TS17, RNA in situ) PMID:10331975
- Unc45b (unc-45 myosin chaperone B): (TS15, RNA in situ) PMID:25336743
- Vegfa (vascular endothelial growth factor A): (TS14, knock-in reporter) PMID:10433823
- Vsnl1 (visinin-like 1): (TS14, RNA in situ) PMID:22138150; (TS13, RNA in situ) PMID:22138150; 1 more
- Wnt2 (WNT family member 2): (TS17, RNA in situ) PMID:8951051; (TS13, RNA in situ) PMID:22146296; 3 more
- Wt1 (WT1 transcription factor): (TS15, RNA in situ) PMID:10101119

Further genes annotated to more specific terms (15):
Cpne5, Gata6, Gja1, Hopx, Igfbp5, Meis1, Meis2, Mtus1, Myh6, Ntm, Rgs6, Smoc2, Tbx3, Tpcn1, Tpcn2

Identifier: EMAPA:16237
Parent terms: part of heart
Child terms with annotated genes: sinus venosus left horn (11); sinus venosus right horn (11); sinoatrial node (19)
